MP_ABNORMAL_CIRCULATING_ANGIOTENSINOGEN_LEVEL
Mus musculus, MSigDB 2026.2.Mm, Mammalian Phenotype Ontology

anomaly in the concentration of the serum globulin formed by the liver that is cleaved by renin to form angiotensin I

Exact source: MP:0006373

Members (6):
Agt, Nr3c1, Ace, Tgfb1, Vdr, Atp6ap2
